# radiation cystitis

Organism: Homo sapiens
Source: Harmonizome dataset DISEASES Text-mining Gene-Disease Association Evidence Scores
Set type: disease
Association: gene-disease associations from automated text-mining of biomedical literature
Measurement: association by text-mining

Genes (11):
- SOD2 (superoxide dismutase 2)
- NME1-NME2 (NME1-NME2 readthrough)
- NME2 (NME/NM23 nucleoside diphosphate kinase 2)
- TSPO (translocator protein)
- KDR (kinase insert domain receptor)
- F7 (coagulation factor VII)
- KLK3 (kallikrein related peptidase 3)
- ATM (ATM serine/threonine kinase)
- ATP12A (ATPase H+/K+ transporting non-gastric alpha2 subunit)
- ATP4A (ATPase H+/K+ transporting subunit alpha)
- HBA1 (hemoglobin subunit alpha 1)
